Organism: Danio rerio
Source: ZFIN single-gene phenotypes, by affected structure or process
Aspect: biological process

Genes whose perturbation gives this phenotype (1):
- prmt5 (protein arginine methyltransferase 5): (disrupted) prmt5<ihb1994/ihb1994> (AB) ZDB-PUB-190920-3

Phenotype: peptidyl-arginine methylation
The addition of a methyl group to an arginine residue in a protein.
Identifier: GO:0018216
Parent terms: is a protein methylation; is a peptidyl-arginine modification
